Organism: Homo sapiens
Source: miEAA, miRPathDB GO Cellular component mature

microRNAs (1):
hsa-miR-6073

microRNA set: transcription elongation factor complex
